Disease: frontotemporal dementia and/or amyotrophic lateral sclerosis 6
Species: Caenorhabditis elegans
Database: Alliance of Genome Resources disease annotations
Description: An amyotrophic lateral sclerosis that has material basis in mutation in the VCP gene on chromosome 9p13.
Identifier: DOID:0060205
Synonyms: ALS14; amyotrophic lateral sclerosis 14; amyotrophic lateral sclerosis 14, with or without frontotemporal dementia; amyotrophic lateral sclerosis 14 without frontotemporal dementia; amyotrophic lateral sclerosis type 14; amyotrophic lateral sclerosis, with or without frontotemporal dementia
Parent terms: is a Frontotemporal Dementia and/or Amyotrophic Lateral Sclerosis
Evidence codes: IEA electronic annotation

Associated genes (2):
- cdc-48.1 (Transitional endoplasmic reticulum ATPase homolog 1): implicated via orthology, IEA based on CDC48 (Sce), TER94 (Dme), VCP (Hsa)
- cdc-48.2 (Transitional endoplasmic reticulum ATPase homolog 2): implicated via orthology, IEA based on CDC48 (Sce), TER94 (Dme), VCP (Hsa)
